# Parietal Epithelial Cell, kidney

Organism: Homo sapiens
Source: Human Reference Atlas ASCT+B tables
Organ: kidney
References: PMID:31249312, PMCID:PMC6597610; https://doi.org/10.1038/s41467-019-10861-2; https://doi.org/10.1172/jci.insight.133267

Gene markers (4):
- VCAM1 (vascular cell adhesion molecule 1)
- CFH (complement factor H)
- CRB2 (crumbs cell polarity complex component 2)
- ALDH1A2 (aldehyde dehydrogenase 1 family member A2)

Protein markers (1):
VIM

Located in: parietal epithelial layer
